Organism: Homo sapiens
Source: Harmonizome dataset PFOCR Pathway Figure Associations 2023
Set type: pathway

Genes (7):
- AR (androgen receptor)
- ATM (ATM serine/threonine kinase)
- CD2 (CD2 molecule)
- CHEK1 (checkpoint kinase 1)
- NDN (necdin, MAGE family member)
- RB1 (RB transcriptional corepressor 1)
- TOP2A (DNA topoisomerase II alpha)

Gene list: PMC2840217__F7
Changes in cell cycle regulation in response to MG132 (A), methylmercury (MeHg, B), and cadmium (Cd, C) in MEF cells (Pathway Figure Optical Character Recognition, )
Study: PMC2840217
Link: https://pfocr.wikipathways.org/figures/PMC2840217__F7.html
